Relations of Homo sapiens ZNF226 in curated interaction databases, through Pathway Commons

ZNF226 interacts with ATF4 (IntAct/BioGRID) [PMID 20211142]; BRD1 (IntAct) [PMID 27142060]; CBX3 (BioGRID) [PMID 34079125]; COIL (BioGRID) [PMID 34079125]; CUL3 (BioGRID) [PMID 35563538]; H2BC10 (IntAct/BioGRID) [PMID 25281560]; H2BC4 (IntAct/BioGRID) [PMID 25281560]; H2BC6 (IntAct/BioGRID) [PMID 25281560]; H2BC7 (IntAct/BioGRID) [PMID 25281560]; H2BC8 (IntAct/BioGRID) [PMID 25281560]; H3-3A (BioGRID) [PMID 36089195]; H3-3B (BioGRID) [PMID 36089195]; H3C1 (BioGRID) [PMID 36089195]; H3C10 (BioGRID) [PMID 36089195]; H3C11 (BioGRID) [PMID 36089195]; H3C12 (BioGRID) [PMID 36089195]; H3C2 (BioGRID) [PMID 36089195]; H3C3 (BioGRID) [PMID 36089195]; H3C4 (BioGRID) [PMID 36089195]; H3C6 (BioGRID) [PMID 36089195]; H3C7 (BioGRID) [PMID 36089195]; H3C8 (BioGRID) [PMID 36089195]; HNF4A (BIND) [PMID 14988562]; MRPL58 (IntAct/BioGRID) [PMID 30021884]; RNF123 (BioGRID) [PMID 29676528].
ZNF226 interacts with SSBP3 (IntAct/BioGRID) [PMID 20211142]; TRIM28 (BioGRID) [PMID 33961781].